Organism: Mus musculus
Source: miEAA, GO Annotations indirect mature

microRNAs (10):
- mmu-miR-223-3p
- mmu-miR-26a-5p
- mmu-miR-30a-5p
- mmu-miR-30b-5p
- mmu-miR-30c-5p
- mmu-miR-30d-5p
- mmu-miR-30e-5p
- mmu-miR-344f-5p
- mmu-miR-384-5p
- mmu-miR-802-5p

microRNA set: negative regulation of granulosa cell apoptotic process (GO:1904709)
